BACH2 (BACH transcriptional regulator 2)
Homo sapiens, RegNetwork

Targets (431):
TUBA4B, TENM3-AS1, FDXR, LRP1, ATF4, GPR174, LIMCH1, KRT33A, USP49, CHODL, ZNF174, SPTBN1, UBR3, MIR4653, MIR323B, LPCAT3, UNK, UBALD1, CXCR6, MGC12916, MAD2L1BP, SNORD18A, ABCF3, SOD1, LAMC2,
MIR4637, ADARB2, MAPRE2, SNORD16, SNORA48, ATL1, ZNF205-AS1, SNORA67, SLC25A45, GTF2A1, RIN1, MICAL2, CLDN24, NOL10, ALOX5, SCARF1, SATB1, NR4A3, MYO1E, PSMC2, SLC4A1, ASPRV1, PATZ1, MIR134, PDE4A,
FOS, PI4KB, LINC02902, SQSTM1, CAMKV, MIR5008, MIR578, LRRC8B, KCNH3, ATOH8, SIT1, RILP, LRRC74B, S100A2, TIPRL, NACA, UTS2, GHITM, SLC4A4, SPHK1, ACADVL, PITPNM2-AS1, TUBB3, HMOX1, SPX,
POU4F3, ANXA3, MLH1, SGIP1, GRHL3, KRT33B, SLC24A2, PRSS36, F3, PPP1R9A, GABARAPL1, HOXC6, CKMT1A, KRT34, KLF4, CAMKK1, MAP7D1, CYP19A1, FBXL16, SDCBP2, NR0B2, PCDH15, MIR1266, ANXA10, CPA6,
CSRNP1, RAB8B, SRXN1, ELMO1, HEPH, PCDHGB1, ZCWPW1, ADCY4, SNORD94, MMP9, BPIFB4, TBC1D30, SLC35E4, F2RL2, FALEC, USP53, RNF34, MILIP, HOXC4, STMN2, MDC1, BEND6, ADRA1A, SNORD18C, ANO1,
RIT1, EPB41L1, MIR324, CXCL14, TTC22, MTMR10, EPS8L3, FBXW7, UBAP1, NPB, LINC03042, CATSPER4, CPEB1-AS1, WNT2B, RARA, RERE, ZNF48, PLEKHH3, KREMEN1, TRAF3, GNAT2, SASH3, ATG9B, CLDN6, SAMD3,
PAK6, ABCB8, CRK, VASP, BOC, SERTAD4BP, NFYC-AS1, KCNMB2, STKLD1, MIR154, SETD1A, RRAGD, KRTAP15-1, PLP2, LDB3, ADPRS, NDEL1, GKN1, VIM, GNB3, MAP1LC3B, SRRM2-AS1, BCAP31, DCLRE1B, SNORD10,
MACC1, PTPRR, AQP1, DUSP13B, TUBB6, VILL, SAMD12, SCAMP1, GGN, AKT3, RAB34, GSN, TMEM131L, NPTX2, EML3, CSF2, C2CD2, PRX, CDIP1, PACSIN3, APBB2, MIR668, MRPL42P5, ECPAS, TSLIG1,
GDNF, PCDH10, TMEM151A, ACAP2, MIR4435-2HG, MIR382, MIR549A, VDR, MAN2A2, MMP7, MIR4322, TMEM265, PTPN4, ELOA-AS1, DDX3X, VGLL3, TAPBP, MMP10, C1orf210, MSC-AS1, BACH1, POLDIP3, CA9, ABR, PDE6B,
CIRBP, COQ8B, CLU, DHRS1, PTN, SLC4A8, EEF1A1, RIPK3, RARG, RFFL, EPB41, CHST8, SHC3, L3MBTL1, LTBP2, LINC01270, GATB, WDR73, RUBCN, DEMA1, ARSG, PCDHGA4, LINC00222, C15orf62, CYTOR,
SGK1, ATN1, LINC00705, PLEC, NGF, STMN4, LOC100505658, EXOC3L1, THAP10, SLC25A3, ADGRF4, WNT10B, WDR20, ZFP36, PHLDA2, FASLG, ISG20, NRAP, MARCHF6, LMNA, CMAS, PRKAR2A, KAZN, ENO3, ICA1,
USP19, DLG2, CAMK4, SLC41A1, MME, ZSWIM7, RBP4, WRNIP1, MIR4498, CAPZB, ING5, GAPDH, GAST, PRAF2, APOC3, ZDHHC8, GARIN2, PTP4A1, LINC00486, SPATA18, ZSWIM6, SYNPO, RASGEF1C, MAFG, SP7,
SLC47A1, PTGES3, SLC50A1, SNORA74B, MPIG6B, SPACA4, MAFK, COQ10B, GIGYF2, SLC6A5, POLD4, TMPRSS13, SFTPC, TNFRSF8, PNLIP, EIF3J-DT, RTN4RL2, IL7R, KDM5B, PPP2R5A, ITGA7, E2F6, LSR, LGALS7B, CAPNS1,
NDRG2, RSPH3, TRIB1, USP14, STAU2-AS1, COA8, NR4A1, NR4A2, HAP1, SEMA5A, HS3ST2, TTC39B, CLCF1, KCNV1, USP3, PCDHGA9, ESR2, BCAR1, ROCK2, GSE1, CUL1, HPCAL4, SLC38A3, MYH14, WDR1,
CHST4, TUBGCP2, CAST, TAF10, PPP1R18, ETNK2, CTPS2, PROK2, FLNC, IL2, IRF6, BCL2, FASTK, DUSP22, SNORD18B, PRDX5, ZBTB7B, CLDN22, ASB9, IL1RN, RHOBTB2, RUNX2, PITX1, ATP1B1, HIC1,
DDX56, COL7A1, LRRC74BNL, IL11, CKMT1B, MIR485, RBPMS-AS1, UCN2, ADISSP, ADGRF2P, CPEB2-DT, PLEKHF1, ALDOA, MINDY1, SPTA1, HOXC5, DDX3Y, KCNJ2-AS1, MAP2K3, HS3ST3B1, EIF1B-AS1, PPP4R4, SHOC2, CD86, BICDL1,
SPRR1A, GBA2, NRG2, MIR3115, PRSS53, MIR200B, SMG5, FDXACB1, DYNLT4, EIF4A1, VGF, CLCA2, WDR13, ANXA6, XBP1, CLIC1, CCNG1, FAM180A, SLC1A5, ANAPC2, PHKA1, PHLPP1, EDA, STK40, CNKSR2,
IGF1R, EIF4G1, TUBB2A, SEPHS2, SRR, PAGR1
